decreased lactate dehydrogenase level
Mus musculus (genes given as human orthologs), Harmonizome dataset MPO Gene-Phenotype Associations

reduced level of the tetrameric enzyme that, along with the coenzyme NAD+, catalyzes the interconversion of lactate and pyruvate (Mammalian Phenotype Ontology, MP_0005571)

Link: http://www.informatics.jax.org/searches/Phat.cgi?id=MP:0005571
Set type: phenotype
Association: gene-phenotype associations from phenotyping studies of knockout mice
Measurement: association by various assays depending on phenotype

Genes (9):
- LDHA (lactate dehydrogenase A)
- CPB2 (carboxypeptidase B2)
- CELSR1 (cadherin EGF LAG seven-pass G-type receptor 1)
- BBC3 (BCL2 binding component 3)
- NLRP3 (NLR family pyrin domain containing 3)
- NLRP1 (NLR family pyrin domain containing 1)
- PTGS2 (prostaglandin-endoperoxide synthase 2)
- PCMT1 (protein-L-isoaspartate (D-aspartate) O-methyltransferase)
- CTH (cystathionine gamma-lyase)
